redundant
Homo sapiens, Harmonizome dataset GeneRIF Biological Term Annotations

Set type: biological term
Association: gene-biological term associations from literature-supported statements describing functions of genes
Measurement: association by literature curation

Genes (127):
TRPM6, SUMO1, MAP2K2, ARFGEF2, MBL2, BAX, HIF3A, TPO, VPS25, STAT4, GZMA, IL6, IRF5, RAB27B, MAP2K1, SIRT1, HDAC2, RAB43, XPO1, CD177, ABCB1, SUMO3, DUSP12, HIF1A, CXCL8,
RALB, IL20, SNF8, MLH1, HDAC1, SUMO2, TRPM7, TXNIP, GP6, PKN1, WAS, DPP9, POLH, DDT, VAV3, BAK1, RPS19BP1, TBL1XR1, PDE4C, NCOA6, MLXIP, ETS1, TP53BP1, IL10, BRCA2,
RAB1A, YY2, MIR122, BRCA1, TLR3, SFTPA1, DUX4L1, TBL1X, RAB27A, IRAK1, POC1A, EVL, TNFAIP3, SNX12, FANCM, F2R, MATK, PKN3, SEC24A, RAD51, PKN2, CADPS2, RALA, TNFSF13B, ATM,
H2AX, CASZ1, IL17A, FEZF2, KIT, IRAK4, MIR106A, IL21, EGF, ARFGEF1, NR1H4, MCL1, ETS2, EXO1, POC1B, CASP8, MDC1, GHR, GZMK, SHMT2, FEZF1, RTN4R, DIABLO, IL22, OGG1,
AP3D1, VASP, KMT2C, SEC16B, XRN1, ENAH, ADCY8, MIF, MYD88, BAD, TNFRSF1A, IGF1R, CPEB1, F2RL1, PDE4A, KMT2D, ZFAND5, BMPR2, SYNRG, VPS36, NEDD8, MIR17, POLK, HAMP, SHMT1,
MIR20A, MYC
